# ribose phosphate diphosphokinase complex

Organism: Saccharomyces cerevisiae S288C
Source: Gene Ontology annotations
Aspect: cellular component
Evidence codes: IBA biological aspect of ancestor; IDA direct assay; IEA electronic annotation

A protein complex having ribose phosphate diphosphokinase activity.

Genes annotated directly (5):
- PRS1 (ribose phosphate diphosphokinase subunit PRS1): part of, IDA PMID:15280369; IBA; IEA
- PRS2 (ribose phosphate diphosphokinase subunit PRS2): part of, IDA PMID:15280369; IEA
- PRS3 (ribose phosphate diphosphokinase subunit PRS3): part of, IDA PMID:15280369; IEA
- PRS4 (ribose phosphate diphosphokinase subunit PRS4): part of, IDA PMID:15280369; IEA
- PRS5 (ribose phosphate diphosphokinase subunit PRS5): part of, IDA PMID:15280369; IEA

Identifier: GO:0002189
Synonyms: phosphoribosylpyrophosphate synthetase complex; PRPP synthetase complex
Parent terms: is a transferase complex, transferring phosphorus-containing groups
